# DNA topological change

Organism: Candida tropicalis MYA-3404
Source: Gene Ontology annotations
Aspect: biological process
Evidence codes: IEA electronic annotation

The process in which a transformation is induced in the topological structure of a double-stranded DNA helix, resulting in a change in linking number.

Genes annotated directly (3):
- CTRG_02493 (DNA topoisomerase 3): acts upstream of or within, IEA
- TOP1 (DNA topoisomerase 1): acts upstream of or within, IEA
- TOP2 (DNA topoisomerase 2): acts upstream of or within, IEA

Identifier: GO:0006265
Parent terms: is a DNA metabolic process; is a DNA conformation change
